# GZF1 (GDNF inducible zinc finger protein 1)

Organism: Homo sapiens
Source: ChEA3, Enrichr query co-occurrence library
Content: the 300 genes that most often appear with the factor in gene lists submitted for enrichment analysis

Co-occurring genes (299):
BHLHE40, NCOA3, HOOK2, PDPK1, EGR1, DUSP12, DDIT4, JUN, HHAT, TRAF3, POLR1G, LRIG1, PXDN, ITM2C, PRNP, ATF3, CDKN1A, FEM1C, FOSL2, JUNB, CTDSP2, FOS, KLF6, VEGFA, PFKFB3,
GADD45A, HOOK1, ID2, RGS2, TRIB1, PKN1, ARRDC3, SMIM29, GADD45B, CHD6, NFIL3, MXD1, KLF10, DUSP6, GATD3, PGAP3, CELSR1, DUSP5, IRF2BP2, ID1, COLEC11, IRS2, NR4A2, AURKB, SRCAP,
VSIG2, CEBPB, MELTF, IVNS1ABP, ID3, SLC38A2, TSC22D1, IER3, ZFP36L1, DLEC1, ETS2, MCM2, CITED2, GDF15, FOXP1, CSRNP1, PITRM1, DDR2, BTG2, BCL6, DNPEP, INSIG1, FANCA, TXNIP, TOB1,
MAFF, ERRFI1, ZFP36, ARID5B, HNRNPU, DDIT3, EPRS1, SESN2, FOXO3, CPEB4, NR4A1, PIGU, SGK1, IFRD1, HIF1A, KLF4, NAMPT, GNPDA1, TRIB3, JUND, CHD7, STAT1, JAG1, HERPUD1, SLC7A5,
PRKCSH, MIDN, CHEK2, PLK2, KDM6B, BCL2L11, SMAD3, SOCS3, MCL1, KDM3A, KLF9, PIM3, PPP1R15A, NFIA, FADS1, PIK3R1, SMAD7, CBX4, FOXO1, ADM, MYC, THBS1, ZFHX3, HMOX1, DPYSL2,
ZSWIM6, FKBP5, CISD2, PCDHB16, RHOB, MXI1, SLC2A1, MLF2, PTP4A1, B3GNT2, PTP4A3, JARID2, FLNB, SLC30A1, ARL5B, IDI1, SGMS1, SERTAD1, SQSTM1, TIPARP, RUNX1, HECA, SKIL, GLUL, FOSB,
IER2, POLR1B, HIVEP2, SERPINB8, TSC22D3, HEXIM1, NFKBIA, HBEGF, IER5, ATP1B1, IRF1, LCOR, CCNG2, KLF13, BMAL1, PDE4DIP, BRD2, GSE1, TNFAIP3, MEF2D, AHNAK, PHLDA1, MTSS1, BRIP1, SLC25A25,
GPCPD1, ABCA1, GPT2, RREB1, MARCKS, PLPPR3, CPEB2, MKNK2, SERTAD2, NR1D2, TFRC, FBXO32, NABP1, DHRS3, SLC2A3, OSER1, H1-0, NFKBIZ, NRP1, OSBPL8, HIVEP1, GADD45G, ZFP36L2, NOCT, KDM7A,
EIF1, SIRT1, EGR2, LONP1, LPIN1, LDLR, BTG1, MRTFA, JMJD6, NFE2L2, SLC1A4, ATXN1, TGIF1, ARL4C, KLF7, ARRDC4, SPRY2, SLC25A21, CHD2, EIF5, ATP2B1, SOX4, KLHL24, LRRFIP1, PLK3,
ELL2, TCF7L2, ZMYND8, SLC25A33, PELI1, NEK7, CCND2, GABARAPL1, CCND1, EGR3, KLHL21, XBP1P1, PPIF, NEURL1, ETV5, RARA, JMJD1C, CREBRF, ZEB2, NFKB1, WNK1, KLF2, HSPA8, SLC38A1, NDRG1,
POLR2D, CIRBP, ZCCHC2, TENT5C, FZD9, NR1D1, SH3PXD2A, SLC7A11, TSC22D2, SOCS2, HBP1, BAZ1A, TRPS1, CREM, NR3C1, PMEPA1, NCOR2, PTP4A2, HMGB1, SLC6A6, RETREG1, CDV3, CSTB, TBL1XR1, FOXN2,
ETS1, RTN4, MTHFD2, PKM, STK17B, MACF1, CLIC4, NRBF2, AHR, H1-2, MBNL2, SDC4, TLE1, KLF3, MDM2, YPEL2, PRPF38B, SP1, CD44, IRS1, ZBTB10, NR4A3, CUX1, MAP1LC3B
